Usher syndrome type 1F
Mus musculus, Alliance of Genome Resources disease annotations

An Usher syndrome type 1 that has material basis in caused by homozygous or compound heterozygous mutation in the PCDH15 gene on chromosome 10q.

Identifier: DOID:0110832
Synonyms: USH1F; Usher syndrome type IF
Parent terms: is a Usher syndrome type 1
Evidence codes: IEA electronic annotation; TAS traceable author statement

Associated genes (1):
- Pcdh15 (protocadherin 15): implicated, TAS (Pcdh15<av-Jfb>) PMID:12782354; TAS (Pcdh15<av-3J>) PMID:15537665; TAS (Pcdh15<roda>) PMID:24044941 | implicated via orthology, IEA based on PCDH15 (Hsa), pcdh15b (Dre)
